Organism: Danio rerio
Source: ZFIN single-gene phenotypes, by affected structure or process
Aspect: biological process

Genes whose perturbation gives this phenotype (3):
- htt (huntingtin): (delayed) WT + MO2-htt ZDB-PUB-070629-2; (delayed) WT + MO1-htt ZDB-PUB-070629-2
- scn1lab (sodium channel, voltage-gated, type I like, alpha b): (increased occurrence) scn1lab<zu1/zu1> ZDB-PUB-200307-9
- tenm3 (teneurin transmembrane protein 3): (process quality) WT + MO1-tenm3 ZDB-PUB-131202-11

Further genes annotated to more specific terms (11):
atoh7, atp6v0d1, drp, fam, mac, pdhb, sum, unm_tc327c, unm_tj218, unm_tm97c, zwa

Phenotype: pigment accumulation
The aggregation of coloring matter in a particular location in an organism, tissue or cell, occurring in response to some external stimulus.
Identifier: GO:0043476
Synonyms: pigment accumulation in response to external stimulus
Parent terms: is a response to external stimulus; is a pigmentation
Child terms with annotated genes: cellular pigment accumulation (11)
